Organism: Macaca mulatta
Source: Gene Ontology annotations
Aspect: biological process
Evidence codes: IEA electronic annotation

Genes annotated directly (3):
- UCK1 (uridine-cytidine kinase 1): involved in, IEA
- UCK2 (uridine-cytidine kinase 2): involved in, IEA
- UCKL1 (uridine-cytidine kinase 1 like 1): involved in, IEA

GO term: CMP biosynthetic process
The chemical reactions and pathways resulting in the formation of CMP, cytidine monophosphate.
Identifier: GO:0009224
Synonyms: CMP anabolism; CMP biosynthesis; CMP formation; CMP synthesis
Parent terms: is a pyrimidine ribonucleoside monophosphate biosynthetic process; is a pyrimidine ribonucleotide biosynthetic process; is a CMP metabolic process
